TG(18:1(9Z)/20:0/20:0)[iso3]
Homo sapiens, Harmonizome dataset HMDB Metabolites of Enzymes

Link: http://www.hmdb.ca/metabolites/HMDB05449
Set type: metabolite
Association: protein-metabolite associations by manual literature curation
Measurement: association by literature curation

Genes (30):
LPL, MTTP, PNPLA4, MGLL, MOGAT1, PNLIPRP1, MOGAT3, PNLIP, MOGAT2, LIPA, CES1, PNLIPRP3, CPT2, PNPLA3, DGAT1, PNLIPRP2, PNPLA2, APOC2, LIPE, LIPC, GPAT3, LIPG, PLB1, CEL, PLIN4,
LIPF, DGAT2, CPT1B, CPT1A, P4HB
